# transcription-dependent tethering of RNA polymerase II gene DNA at nuclear periphery

Organism: Gallus gallus
Source: Gene Ontology annotations
Aspect: biological process
Evidence codes: IBA biological aspect of ancestor

The chromosome organization process in which the DNA sequence containing a gene transcribed by RNA polymerase II is maintained in a specific location at the nuclear periphery. In S. cerevisiae, this process involves cis-acting DNA sequences such as the TATA box and upstream activating sequence (UAS) elements, trans-acting transcriptional activators, and also the 3'-UTR of the transcript.

Genes annotated directly (3):
- NUP155 (nucleoporin 155): involved in, IBA
- RAE1 (ribonucleic acid export 1): involved in, IBA
- NUP133 (nucleoporin 133): involved in, IBA

Further genes annotated to more specific terms (4):
NUP98, NUP160, NUP107, PCID2

Identifier: GO:0000972
Parent terms: is a chromosome organization
Child terms with annotated genes: post-transcriptional tethering of RNA polymerase II gene DNA at nuclear periphery (4)
